Set: PAPAVERINE
Species: Homo sapiens
Database: Harmonizome dataset DGIdb Drug Targets 2026
Description: A benzylisoquinoline alkaloid that is isoquinoline substituted by methoxy groups at positions 6 and 7 and a 3,4-dimethoxybenzyl group at position 1. It has been isolated from Papaver somniferum. (Chemical Entities of Biological Interest Ontology, CHEBI_28241)
Link: https://dgidb.org/results?searchType=drug&searchTerms=PAPAVERINE
Set type: drug
Association: protein-drug associations by data aggregation and curation
Measurement: association by data aggregation

Genes (19):
- KCNE2 (potassium voltage-gated channel subfamily E regulatory subunit 2)
- PDE3B (phosphodiesterase 3B)
- KCNE1 (potassium voltage-gated channel subfamily E regulatory subunit 1)
- XDH (xanthine dehydrogenase)
- PLAU (plasminogen activator, urokinase)
- PDE3A (phosphodiesterase 3A)
- PDE4B (phosphodiesterase 4B)
- CREBBP (CREB binding lysine acetyltransferase)
- PDE5A (phosphodiesterase 5A)
- ADRA1D (adrenoceptor alpha 1D)
- PDE4D (phosphodiesterase 4D)
- THPO (thrombopoietin)
- CBX1 (chromobox 1)
- CYP2C9 (cytochrome P450 family 2 subfamily C member 9)
- CYP2C19 (cytochrome P450 family 2 subfamily C member 19)
- CYP2D6 (cytochrome P450 family 2 subfamily D member 6 (gene/pseudogene))
- NFE2L2 (NFE2 like bZIP transcription factor 2)
- EHMT2 (euchromatic histone lysine methyltransferase 2)
- CYP3A4 (cytochrome P450 family 3 subfamily A member 4)
